Organism: Drosophila melanogaster
Source: FlyEnrichr library GO Biological Process GeneRIF Predicted zscore
Set type: genes predicted for the term from their co-expression with genes already linked to it

Genes (88):
- 2mit (2mit)
- 5-HT2B (5-hydroxytryptamine (serotonin) receptor 2B)
- Ace (Acetylcholine esterase)
- Actbeta (Activin-beta)
- AGO1 (Argonaute-1)
- Alk (Anaplastic lymphoma kinase)
- aPKC (atypical protein kinase C)
- Appl (beta amyloid protein precursor-like)
- bchs (blue cheese)
- beta-Spec (beta Spectrin)
- brp (bruchpilot)
- bun (bunched)
- CadN (Cadherin-N)
- Cadps (Calcium-dependent secretion activator)
- CaMKII (Calcium/calmodulin-dependent protein kinase II)
- CASK (CASK)
- CenG1A (Centaurin gamma 1A)
- chn (charlatan)
- Cirl (Calcium-independent receptor for alpha-latrotoxin)
- Cow (Carrier of Wingless)
- Dab (Disabled)
- dally (division abnormally delayed)
- Dap160 (Dynamin associated protein 160)
- DIP2 (DISCO Interacting Protein 2)
- dlg1 (discs large 1)
- Dys (Dystrophin)
- EcR (Ecdysone receptor)
- Eip75B (Ecdysone-induced protein 75B)
- elav (embryonic lethal abnormal vision)
- Eph (Eph receptor tyrosine kinase)
- Ephrin (ephrin)
- ewg (erect wing)
- ey (eyeless)
- fred (friend of echinoid)
- futsch (futsch)
- Galphao (G protein alpha subunit o)
- Hs3st-A (Heparan sulfate 3-O sulfotransferase-A)
- inaE (inactivation no afterpotential E)
- kug (kugelei)
- lap (like-AP180)
- Lar (Leukocyte-antigen-related-like)
- Lrrk (Leucine-rich repeat kinase)
- mbl (muscleblind)
- mGluR (metabotropic Glutamate Receptor)
- Nep3 (Neprilysin 3)
- Nf1 (Neurofibromin 1)
- Nlg2 (Neuroligin 2)
- Nrx-1 (Neurexin 1)
- Nrx-IV (Neurexin IV)
- nSyb (neuronal Synaptobrevin)
- Octalpha2R (alpha2-adrenergic-like octopamine receptor)
- pan (pangolin)
- Pcf11 (Pcf11 cleavage and polyadenylation factor subunit)
- Pka-C1 (Protein kinase, cAMP-dependent, catalytic subunit 1)
- Pkn (Protein kinase N)
- Plc21C (Phospholipase C at 21C)
- PlexA (Plexin A)
- PlexB (Plexin B)
- Pur-alpha (Purine-rich binding protein-alpha)
- Rab3 (Rab3)
- Rbfox1 (RNA-binding Fox protein 1)
- Rbp (RIM-binding protein)
- rg (rugose)
- RhoGAPp190 (Rho GTPase activating protein p190)
- rut (rutabaga)
- Schip1 (Schwannomin interacting protein 1)
- sdt (stardust)
- Sema1a (Semaphorin 1a)
- Sema2b (Semaphorin 2b)
- Shal (Shaker cognate l)
- shi (shibire)
- side (sidestep)
- Sik2 (Salt-inducible kinase 2)
- sns (sticks and stones)
- spen (split ends)
- stan (starry night)
- Sxl (Sex lethal)
- Syn (Synapsin)
- Syt1 (Synaptotagmin 1)
- Syt4 (Synaptotagmin 4)
- Ten-a (Tenascin accessory)
- ths (thisbe)
- toy (twin of eyeless)
- trio (trio)
- unc-13 (unc-13)
- wit (wishful thinking)
- wnd (wallenda)
- Zyx (Zyxin)

Set: neuronal signal transduction (GO:0023041)
